Organism: Homo sapiens
Source: Probes & Drugs

Targets (15):
- FFP: biochemical pActivity 4.25
- UBA2 (ubiquitin like modifier activating enzyme 2): biochemical pActivity 4.94
- MCL1 (MCL1 apoptosis regulator, BCL2 family member): cellular pActivity 5.26
- POLB (DNA polymerase beta): biochemical pActivity 5.5
- RECQL (RecQ like helicase): biochemical pActivity 4.65
- BLM (BLM RecQ like helicase): biochemical pActivity 5.05
- EDNRA (endothelin receptor type A): cellular pActivity 5.0
- GLMU: biochemical pActivity 4.08
- PKM (pyruvate kinase M1/2): biochemical pActivity 5.4
- TGR: biochemical pActivity 5.15
- KDM4E (lysine demethylase 4E): biochemical pActivity 4.55
- RORC (RAR related orphan receptor C): biochemical pActivity 5.15
- FBXO3 (F-box protein 3): biochemical pActivity 4.8
- MAPT (microtubule associated protein tau): biochemical pActivity 4.75
- SAE1 (SUMO1 activating enzyme subunit 1): biochemical pActivity 4.94

Compound: ASTERRIC ACID
